Organism: Homo sapiens
Source: Enrichr library Enrichr Users Contributed Lists 2020
Set type: gene lists contributed by users
Resource: https://maayanlab.cloud/Enrichr

Genes (42):
NRAS, UQCRFS1, SUCLG1, HNRNPH1, SENP8, DDX1, RAB3C, PLCB1, RPL27, KCNAB1, MAOB, UHRF1, UQCRFS1P1, NDUFS2, MYO5A, RPL14, ARL8B, RGS7, DCTN1, MXI1, RAC1, PCYOX1, SERBP1, PURB, PTN,
CACNB3, MAOA, DCX, GNB1, RPL15, FAU, PRKACB, DLGAP4, NPTN, FAT2, ACTR3, ROCK2, MPP2, SYNJ1, CEP95, KIF21B, ENO2

Set: GST-Shank3 S686I / P2
